Gene list: Pancreatic Neoplasm
Species: Homo sapiens
Database: Enrichr library GeDiPNet 2023
Set type: genes associated with a disease
Resource: http://gedipnet.bicnirrh.res.in/

Genes (144):
TSC2, CCL20, RAP1GAP, TNF, CDKN2A, MYC, TGM2, IFNA5, APC, NBN, PLAU, LY6E, AXL, TSC1, MEN1, SSTR2, POT1, RTEL1, KDR, NEK8, STK11, CNR2, STAT3, DKC1, KLF5,
TFPI2, CDKN2B, COL14A1, MGMT, DPYD, USB1, ATRX, MIR1179, MRE11, PRKAR1A, EPCAM, MSLN, WT1, PPARG, PDX1, FXYD3, DAXX, RABL3, RB1, BAP1, RAD51, CFLAR, CLPTM1, CCAT1, SST,
IFNA2, SSTR3, TYMS, BCAR1, CXCL8, CDH1, TTK, NRP1, KRAS, EWSR1, CD24, AKT2, CTC1, SPINK1, CCND1, SSTR1, ACD, PALLD, PTCH1, AAGAB, RAD51D, EGFR, ZNRF3, MAP2K4, TP53,
VEGFB, GCGR, BCL2L1, BRCA2, GAGE1, PDGFRB, NFKBIA, IL24, TNFSF10, EP300, RBBP8, MC1R, WRAP53, BRCA1, AHR, TERF2IP, TGFB1, ANXA10, PARN, FOXP1, SLC29A1, CLCNKB, NOTCH3, RNF43, GADD45A,
NOP10, VHL, CD44, NR5A2, ATM, TYMP, TERT, NR4A1, RAD50, BRIP1, MITF, PTGS2, IFNA1, TNFRSF10B, MDM2, ETAA1, TERC, TP63, ABO, CDK4, NHP2, CHEK2, MMP9, FLI1, PTEN,
TINF2, LINC00673, CNR1, SUGCT, EFEMP1, SLC12A3, RAD51C, STK33, CTNNB1, LDHA, FGF13, SOD2, PALB2, SYCP1, MMP2, HIF1A, BARD1, SMAD4, PTHLH
